# GNF-Pf-5134

Organism: Homo sapiens
Source: DSigDB
Evidence: ChEMBL activity

Targets (8):
- HTT (huntingtin): Potency 12589.3 nM
- KDM4A (lysine demethylase 4A): Potency 8912.5 nM
- BAZ2B (bromodomain adjacent to zinc finger domain 2B): Potency 28183.8 nM
- MAPT (microtubule associated protein tau): Potency 15848.9 nM; Potency 4466.8 nM
- EHMT2 (euchromatic histone lysine methyltransferase 2): Potency 2511.9 nM
- THRB (thyroid hormone receptor beta): Potency 44668.4 nM
- MPI (mannose phosphate isomerase): IC50 13733.0 nM
- MCL1 (MCL1 apoptosis regulator, BCL2 family member): IC50 9187.06 nM
